# GOBP_LYMPH_NODE_DEVELOPMENT

Organism: Homo sapiens
Source: MSigDB 2026.2.Hs, GO biological process

lymph node development

Members (7):
CXCR5, FADD, PDPN, RIPK3, RORC, TGFB1, TRAF3IP2

Exact source: GO:0048535
